Disease: Diamond-Blackfan anemia 16
Species: Rattus norvegicus
Database: Alliance of Genome Resources disease annotations
Description: A Diamond-Blackfan anemia that has material basis in heterozygous mutation in the RPL27 gene on chromosome 17q21.31.
Identifier: DOID:0111893
Synonyms: DBA16; RPL27-RELATED CONDITION; RPL27-related Diamond-Blackfan anemia
Parent terms: is a autosomal dominant disease; is a Diamond-Blackfan anemia
Evidence codes: IEA electronic annotation

Associated genes (1):
- Rpl27 (ribosomal protein L27): implicated via orthology, IEA based on RPL27 (Hsa)
